# microtubule bundle formation

Organism: Aspergillus nidulans FGSC A4
Source: Gene Ontology annotations
Aspect: biological process
Evidence codes: IEA electronic annotation

A process that results in a parallel arrangement of microtubules.

Genes annotated directly (1):
- klpA: involved in, IEA

Identifier: GO:0001578
Synonyms: microtubule bundling
Parent terms: is a microtubule cytoskeleton organization
